umbilical cord mesenchyme
Mus musculus, Alliance of Genome Resources curated wild-type expression

Identifier: EMAPA:26127
Parent terms: is a extraembryonic mesenchyme; part of umbilical cord
Aspect: anatomical structure

Genes expressed here (4):
- Acta2 (actin alpha 2, smooth muscle, aorta): (TS15, immunohistochemistry) PMID:25084151
- Alx4 (aristaless-like homeobox 4): (TS15, RNA in situ) PMID:16892173; (TS15, immunohistochemistry) PMID:16892173
- Cryab (crystallin, alpha B): (TS17, RNA in situ) PMID:8989522
- Zeb2 (zinc finger E-box binding homeobox 2): (TS20, RNA in situ) PMID:16957952
